autosomal dominant intellectual developmental disorder 52
Homo sapiens, Rat Genome Database disease ontology annotations

An autosomal dominant intellectual developmental disorder that has material basis in heterozygous mutation in the ASH1L gene on chromosome 1q22.

Identifier: DOID:0080231
Synonyms: ASH1L-RELATED CONDITION; ASH1L-RELATED DISORDER; ASH1L-RELATED NEURODEVELOPMENTAL DISORDERS; autosomal dominant mental retardation 52; INTELLECTUAL DISABILITY, AUTOSOMAL DOMINANT 52; MRD52
Parent terms: is a autosomal dominant intellectual developmental disorder
Evidence codes: IAGP association of genotype and phenotype

Genes annotated directly (1):
- ASH1L (ASH1 like histone lysine methyltransferase): IAGP from ClinVar; IAGP from OMIM; IAGP from ClinVar PMID:25741868; 1 more
